Disease: congenital nongoitrous hypothyroidism 4
Species: Rattus norvegicus
Database: Rat Genome Database disease ontology annotations
Description: A congenital hypothyroidism characterized by a permanent thyroid deficiency present at birth and resulting from deficiency in TSH synthesis that has material basis in homozygous mutation in the TSHB gene on chromosome 1p13.
Identifier: DOID:0070123
Synonyms: CHNG4; deficiency of thyroid-stimulating hormone; ISOLATED THYROID-STIMULATING HORMONE DEFICIENCY; isolated thyrotropin deficiency; pituitary cretinism; TSHB-RELATED CONDITION
Parent terms: is a autosomal recessive disease; is a Congenital Nongoitrous Hypothyroidism
Evidence codes: ISO sequence orthology

Genes annotated directly (1):
- Tshb (thyroid stimulating hormone subunit beta): ISO from OMIM; ISO from ClinVar PMID:11297590
